# Olfactory Ensheathing Glia Brain Mouse

Organism: Mus musculus
Source: Enrichr library CellMarker 2024
Set type: marker genes of a cell type
Resource: http://bio-bigdata.hrbmu.edu.cn/CellMarker/

Genes (46):
- St6gal1 (beta galactoside alpha 2,6 sialyltransferase 1)
- Ror1 (receptor tyrosine kinase-like orphan receptor 1)
- Plce1 (phospholipase C, epsilon 1)
- Gsap (gamma-secretase activating protein)
- Fabp7 (fatty acid binding protein 7, brain)
- Fat1 (FAT atypical cadherin 1)
- Slc27a1 (solute carrier family 27 (fatty acid transporter), member 1)
- Mybpc1 (myosin binding protein C, slow-type)
- Adamtsl1 (ADAMTS-like 1)
- Spata13 (spermatogenesis associated 13)
- Smoc1 (SPARC related modular calcium binding 1)
- Ptpn13 (protein tyrosine phosphatase, non-receptor type 13)
- Sash1 (SAM and SH3 domain containing 1)
- Phldb2 (pleckstrin homology like domain, family B, member 2)
- Notch2 (notch 2)
- Bmp7 (bone morphogenetic protein 7)
- Mxi1 (MAX interactor 1, dimerization protein)
- Zbtb7c (zinc finger and BTB domain containing 7C)
- Lef1 (lymphoid enhancer binding factor 1)
- Lhfpl6 (LHFPL tetraspan subfamily member 6)
- Prima1 (proline rich membrane anchor 1)
- Cpne8 (copine VIII)
- Ptn (pleiotrophin)
- Plp1 (proteolipid protein (myelin) 1)
- Afap1l2 (actin filament associated protein 1-like 2)
- Pde4b (phosphodiesterase 4B, cAMP specific)
- Bcar3 (breast cancer anti-estrogen resistance 3)
- Stard13 (StAR related lipid transfer domain containing 13)
- Rreb1 (ras responsive element binding protein 1)
- Lrig1 (leucine-rich repeats and immunoglobulin-like domains 1)
- Tnfrsf19 (tumor necrosis factor receptor superfamily, member 19)
- Usp54 (ubiquitin specific peptidase 54)
- Atp1a2 (ATPase, Na+/K+ transporting, alpha 2 polypeptide)
- Igf1 (insulin-like growth factor 1)
- Yap1 (yes-associated protein 1)
- Col27a1 (collagen, type XXVII, alpha 1)
- Lamc1 (laminin, gamma 1)
- Col5a2 (collagen, type V, alpha 2)
- Grin3a (glutamate receptor ionotropic, NMDA3A)
- Apcdd1 (adenomatosis polyposis coli down-regulated 1)
- Lama4 (laminin, alpha 4)
- Col23a1 (collagen, type XXIII, alpha 1)
- Bnc2 (basonuclin zinc finger protein 2)
- Foxo1 (forkhead box O1)
- Frzb (frizzled-related protein)
- Sntb1 (syntrophin, basic 1)
